# potassium ion leak channel activity (GO:0022841)

Organism: Mus musculus
Source: miEAA, GO Annotations indirect mature

microRNAs (53):
- mmu-miR-412-3p
- mmu-miR-376c-3p
- mmu-miR-1199-5p
- mmu-miR-5127
- mmu-miR-804
- mmu-miR-222-3p
- mmu-miR-149-5p
- mmu-miR-185-5p
- mmu-miR-431-5p
- mmu-miR-297a-5p
- mmu-miR-340-5p
- mmu-miR-339-5p
- mmu-miR-1943-5p
- mmu-miR-1983
- mmu-miR-362-5p
- mmu-miR-181a-5p
- mmu-miR-1894-5p
- mmu-miR-590-5p
- mmu-miR-532-3p
- mmu-miR-361-5p
- mmu-miR-1928
- mmu-miR-331-5p
- mmu-miR-883a-3p
- mmu-miR-10b-5p
- mmu-miR-3089-5p
- mmu-miR-324-5p
- mmu-miR-24-3p
- mmu-miR-221-3p
- mmu-miR-706
- mmu-miR-684
- mmu-miR-3473a
- mmu-miR-137-3p
- mmu-miR-883b-3p
- mmu-miR-150-5p
- mmu-miR-760-5p
- mmu-miR-26a-5p
- mmu-miR-298-5p
- mmu-miR-3074-1-3p
- mmu-miR-21a-5p
- mmu-miR-466c-3p
- mmu-miR-665-3p
- mmu-miR-466p-3p
- mmu-miR-1195
- mmu-miR-669e-5p
- mmu-miR-709
- mmu-miR-882
- mmu-miR-466b-3p
- mmu-miR-10a-5p
- mmu-miR-5135
- mmu-miR-126a-5p
- mmu-miR-140-5p
- mmu-miR-455-3p
- mmu-miR-338-3p
